inner ear morphogenesis
Xenopus laevis, Gene Ontology annotations

The process in which the anatomical structures of the inner ear are generated and organized. The inner ear is the structure in vertebrates that contains the organs of balance and hearing. It consists of soft hollow sensory structures (the membranous labyrinth) containing fluid (endolymph) surrounded by fluid (perilymph) and encased in a bony cavity (the bony labyrinth). It consists of two chambers, the sacculus and utriculus, from which arise the cochlea and semicircular canals respectively.

Identifier: GO:0042472
Parent terms: is a embryonic morphogenesis; part of ear morphogenesis; part of inner ear development
Child terms with annotated genes: otolith morphogenesis (2); otic vesicle morphogenesis (5)
Aspect: biological process
Evidence codes: IMP mutant phenotype; ISA sequence alignment

Genes annotated directly (2):
- fgf9.S (fibroblast growth factor 9 S homeolog): acts upstream of or within, ISA PMID:16219985
- six1.L (SIX homeobox 1 L homeolog): acts upstream of or within, IMP PMID:31980437

Further genes annotated to more specific terms (6):
irx1.L, lrig3.S, slc44a4.L, sobp.L, sox9.L, sox9.S
